Organism: Dictyostelium discoideum
Source: Gene Ontology annotations
Aspect: biological process
Evidence codes: IDA direct assay; IEA electronic annotation; IGI genetic interaction; IMP mutant phenotype

Genes annotated directly (15):
- gapA (IQGAP-related protein): acts upstream of or within, IMP PMID:20375144
- glkA (GSK family protein kinase): involved in, IMP PMID:29355521
- rapgapB (RapGAP/RanGAP domain-containing protein): involved in, IMP PMID:18039932
- ctxA (actin binding protein): involved in, IGI with ctxB PMID:22114350; IEA
- gefQ (Ras guanine nucleotide exchange factor Q): involved in, IDA PMID:18504297
- gskA (GSK family protein kinase): acts upstream of or within, IMP PMID:23135995
- piaA (cytosolic regulator of adenylate cyclase): acts upstream of or within, IMP PMID:16079174
- lst8 (WD40 repeat-containing protein): acts upstream of or within, IMP PMID:16079174
- rasB (Ras GTPase): involved in, IDA PMID:18504297
- ctxB (cortexillin II): acts upstream of or within, IGI with ctxA PMID:22114350 | involved in, IEA
- DDB_G0287875 (ras association domain-containing protein): involved in, IMP PMID:23135995
- rapA (Ras GTPase): involved in, IMP PMID:17371831
- hd (Huntingtin family protein): involved in, IMP PMID:21562226
- rapgap1 (RapGAP/RanGAP domain-containing protein): acts upstream of or within, IMP PMID:18039932
- DDB_G0288977 (IQGAP-related protein): acts upstream of or within, IMP PMID:20375144

Further genes annotated to more specific terms (1):
- pdeD (beta-lactamase domain-containing protein)

GO term: regulation of myosin II filament assembly
Any process that modulates the frequency, rate or extent of the formation of a bipolar filament composed of myosin II molecules.
Identifier: GO:0043520
Parent terms: is a regulation of protein-containing complex assembly; is a regulation of myosin II filament organization
Regulates: regulates myosin II filament assembly
Child terms with annotated genes: positive regulation of myosin II filament assembly (2)
